# Breast_Rouzier05_298genes_4classes

Organism: Homo sapiens
Source: GeneSigDB
Tissue: Breast
Study organism: Human
Platform: affy_U133A
Source paper: PMID 16115903, TableS11

Supplementary Table S1. Genes that characterize each of the 4 molecular classes Significance Analysis of Microarrays (SAM) was used to identify class-associated genes from the variablyexpressed gene pool of 2228 probes including the 229 probes from the intrinsic gene set. False discovery rate was set at 0.0001.There are 372 probe set

Genes (292):
ABAT, AC024270.1, AC040173.1, AC110619.2, ACADSB, ADCY1, ADCY9, ADH1C, ADIRF, ADM, AGR2, AKR1C2, AKR7A3, AL928654.7, ALCAM, ALDH6A1, ANO1, ANP32E, ANXA9, APBB2, APOD, AQP3, AR, ART3, ASAH1,
ASS1, BBOX1, BCAM, BCL2, BHLHE40, BLVRA, BMERB1, BTF3, BTG3, C1S, C4B, CA12, CADPS2, CALD1, CALML5, CAMK2N1, CANT1, CCL2, CDC20, CDH3, CDKN2A, CEACAM5, CEACAM6, CELSR1, CELSR2,
CERS6, CHI3L2, CHMP2A, CIRBP, CLGN, COX6C, CPB1, CPD, CPNE3, CRIP2, CRNKL1, CRYAB, CSAD, CSRP2, CST3, CTNNA1, CX3CL1, CXCL10, CXCL11, CYB561, CYB5A, CYB5R1, CYP2B6, CYP39A1, DACH1,
DBNDD2, DCPH1, DCXR, DDIT4, DNAJC12, DNALI1, ECI2, EEF1A2, EGFR, ELAPOR1, ELF5, ELOVL2, ELOVL5, EN1, ENPP1, ERBB2, ERBB3, ERBB4, ERLIN2, ESR1, EVL, EZR, FABP5P11, FAM171A1, FAT1,
FBP1, FBXL5, FGFR3, FLNB, FOXA1, FSCN1, FUT8, FXYD3, FXYD6, FZD7, GABBR1, GABRE, GABRP, GALNT10, GALNT6, GALNT7, GASK1B, GATA3, GBP1, GDF15, GFRA1, GLS, GLUL, GPM6B, GPRC5A,
GRB7, GREB1, GSE1, GSTM3, GSTP1, H2AC6, H2BC5, HCG9, HEBP1, HOXB2, HPGD, HSPB1, ID4, IFI16, IFT140, IGF1R, IGFBP3, IGFBP4, IL6ST, INAVA, IRS1, ITPR1, JPT2, JUP, KAT6B,
KCNK15, KCTD3, KIF16B, KRT16, KRT18, KRT18P50, KRT23, KRT5, KRT6B, KRT7, KRT8, KRT81, LAD1, LASP1, LDHB, LMO4, LPIN1, LRIG1, LYN, MACIR, MAGED2, MAGED4, MAPT, MATN3, MCCC2,
MED13L, MED24, MELK, METRN, MFGE8, MID1, MLPH, MMP7, MOAP1, MPZL2, MREG, MRPS30, MSN, MUC1, MX2, MYB, MYC, NAT1, NFIB, NME3, NPDC1, NPY1R, NQO1, NRIP1, NRTN,
NUDT4, PANK3, PBX1, PDZK1, PELI1, PFKP, PGAP3, PHB1, PHGDH, PLA2G4A, PLAGL1, PLEKHF2, PLIN2, PLS3, PRNP, PROM1, PSMB3, PSMD3, PTP4A2, PTX3, RARRES1, REEP1, REEP5, RETREG1, RHOB,
ROPN1B, S100P, SATB1, SCCPDH, SCNN1A, SCUBE2, SEC14L2, SEMA3C, SEMA3F, SERHL2, SERPINA5, SERPINB5, SERPINE2, SFRP1, SH3BP4, SH3GLB2, SIAH2, SLC16A1, SLC16A6, SLC19A2, SLC1A4, SLC2A10, SLC39A6, SLC44A4, SLC6A14,
SMCO4, SOX10, SOX11, SPATA20, SPDEF, SREBF1, ST3GAL6, STC2, SYBU, SYT1, TBC1D9, TCAP, TCEAL1, TESMIN, TFF1, TFF3, TM4SF1, TMBIM6, TMEM158, TOB1, TOX3, TPBG, TRIM2, TSC22D3, TSPAN1,
TSPAN13, TTC39A, TTYH1, TUBB6, UBE2E3, UBE2I, UCHL1, UGCG, UGDH, UQCRQ, VAV3, VGLL1, VIM, VTCN1, WWP1, WWTR1, XBP1
